Organism: Candida tropicalis MYA-3404
Source: Gene Ontology annotations
Aspect: molecular function
Evidence codes: IEA electronic annotation

Genes annotated directly (1):
- DPS1-1: enables, IEA

GO term: aspartate-tRNA ligase activity
Catalysis of the reaction: ATP + L-aspartate + tRNA(Asp) = AMP + diphosphate + L-aspartyl-tRNA(Asp).
Identifier: GO:0004815
Synonyms: aspartyl-tRNA synthetase activity
Parent terms: is a aminoacyl-tRNA ligase activity
